Organism: Homo sapiens
Source: miEAA, NPInter mature

microRNAs (5):
hsa-miR-218-1-3p, hsa-miR-340-3p, hsa-miR-4281, hsa-miR-517-5p, hsa-miR-548q

microRNA set: ARL6
